# BIOCARTA_CK1_PATHWAY

Organism: Mus musculus
Source: MSigDB 2026.2.Mm, BioCarta pathways

Regulation of ck1/cdk5 by type 1 glutamate receptors. Cdk5 is a cyclin dependent protein kinase involved in dopaminergic signaling in the neostriatal region of the brain. The role of cdk5 in dopamine responses occurs through phosphorylation of DARPP-32. Caseine kinase 1 (CK1) also regulates DARPP-32 phosphorylation and dopamine signaling. The phosphorylation of DARPP-32 by cdk5 reduced dopamine signaling. Depending on its phosphorylation state, DARPP-32 inhibits either protein phosphatase 1 (PP1) or PKA. The role of mGLUR1 in this process is supported by the induction of cdk5 and CK1 activity by the mGLUR1 agonist DHPG and the subsequent phosphorylation of DARPP-32 associated with DHPG treatment of nigrostriatal neurons. CK-1 and Ckd5 inhibitors block the DHPG induced DARPP-32 phosphorylation. Dopamine exerts a positive signal that increases dopamine response by reversing phosphorylation of DARPP-32 at threonine-75. Dopamine initiates this pathway through activation of the D1 dopamine receptor, a Gs coupled GPCR, elevating cAMP and activating PKA. PKA activates protein phosphatase 2A (PP2A) which dephosphorylates DARPP-32 and increases dopamine responsiveness. This also removes the inhibition of PKA by DARPP-32, forming a positive feedback loop for further DARPP-32 inactivation by PKA. Activation of the D2 dopamine receptor has the opposite effect, shifting the DARPP-32 population toward the threonine-75 phosphorylated form.

Members (15):
- Prkar2a (protein kinase, cAMP dependent regulatory, type II alpha)
- Drd2 (dopamine receptor D2)
- Ppp1r1b (protein phosphatase 1, regulatory inhibitor subunit 1B)
- Prkar1a (protein kinase, cAMP dependent regulatory, type I, alpha)
- Plcb1 (phospholipase C, beta 1)
- Cdk5r1 (cyclin dependent kinase 5, regulatory subunit 1)
- Csnk1d (casein kinase 1, delta)
- Prkar2b (protein kinase, cAMP dependent regulatory, type II beta)
- Cdk5 (cyclin dependent kinase 5)
- Ppp3ca (protein phosphatase 3, catalytic subunit, alpha isoform)
- Ppp2ca (protein phosphatase 2 (formerly 2A), catalytic subunit, alpha isoform)
- Prkacb (protein kinase, cAMP dependent, catalytic, beta)
- Prkar1b (protein kinase, cAMP dependent regulatory, type I beta)
- Grm1 (glutamate receptor, metabotropic 1)
- Drd1 (dopamine receptor D1)
